Compound: SB 215505
Species: Homo sapiens
Database: Probes & Drugs

Targets (9):
- BLM (BLM RecQ like helicase): biochemical pActivity 4.65
- CYP1A2 (cytochrome P450 family 1 subfamily A member 2): biochemical pActivity 5.3
- CYP3A4 (cytochrome P450 family 3 subfamily A member 4): biochemical pActivity 5.1
- HTR2A (5-hydroxytryptamine receptor 2A): antagonist; biochemical pActivity 6.8
- HTR2B (5-hydroxytryptamine receptor 2B): antagonist; biochemical pActivity 8.3; cellular pActivity 7.54
- HTR2C (5-hydroxytryptamine receptor 2C): antagonist; biochemical pActivity 7.7
- MAPT (microtubule associated protein tau): biochemical pActivity 4.9
- NFKB1 (nuclear factor kappa B subunit 1): biochemical pActivity 7.6
- PMP22 (peripheral myelin protein 22): biochemical pActivity 5.07
